# negative regulation of leukocyte apoptotic process

Organism: Mus musculus
Source: Gene Ontology annotations
Aspect: biological process
Evidence codes: IEA electronic annotation; ISO sequence orthology; TAS traceable author statement

Any process that stops, prevents, or reduces the frequency, rate or extent of leukocyte apoptotic process.

Genes annotated directly (3):
- Ccr7 (C-C motif chemokine receptor 7): involved in, TAS PMID:16621978
- Hcls1 (hematopoietic cell specific Lyn substrate 1): involved in, IEA; ISO
- Mertk (MER proto-oncogene tyrosine kinase): involved in, IEA; ISO

Further genes annotated to more specific terms (71):
Mir363, Rorc, Kitl, Noc2l, Cxcl12, Hsh2d, Ormdl3, Tnfsf4, Pip, Il2, Mir19b-1, Bcl10, Tnfrsf4, Cxcr2, Aurkb, Efna1, Ido1, Hif1a, Il18, Cd74, Ccl19, Ccr5, Mif, Bcl2a1a, Vhl,
Ada, Cd44, Ptcra, Il7r, Il3, Prkcq, Axl, Dock8, Mir93, St6gal1, Pnp, Tsc22d3, Fcgr2b, Mir92-2, Foxp1, Fcer1g, Stat5a, Mir106a, Mir20b, Cd27, Rag1, Arg2, Mir19b-2, Ccl21b, Jak3,
Fcmr, Bmp4, Gpam, Serpinb9, Slc39a10, Itpkb, Ghsr, Fadd, Selenos, Sval2, Mir106b, Ccl5, Irs2, Ccl21a, Slc46a2, Nod2, St3gal1, Mir92-1, Blm, Mir18b, Gas6

Identifier: GO:2000107
Parent terms: is a negative regulation of apoptotic process; is a regulation of leukocyte apoptotic process
Regulates: negatively regulates leukocyte apoptotic process
Child terms with annotated genes: negative regulation of mast cell apoptotic process (4); negative regulation of neutrophil apoptotic process (4); negative regulation of lymphocyte apoptotic process (52); negative regulation of macrophage apoptotic process (6); negative regulation of dendritic cell apoptotic process (6)
